Organism: Mus musculus
Source: Mouse Genome Informatics, Mammalian Phenotype annotations of single-gene genotypes

Genes whose perturbation gives this phenotype (7):
- Cav1 (caveolin 1, caveolae protein): Cav1<tm1Mls>/Cav1<tm1Mls> PMID:21203469
- Cd47 (CD47 antigen (Rh-related antigen, integrin-associated signal transducer)): Cd47<tm1Fpl>/Cd47<tm1Fpl> PMID:19233173
- Cfh (complement component factor h): Cfh<tm1.1Song>/Cfh<tm1.1Song> PMID:28057640
- Flvcr2 (feline leukemia virus subgroup C cellular receptor 2): Flvcr2<tm1.2Tda>/Flvcr2<tm1.2Tda> PMID:32369453
- Gpx1 (glutathione peroxidase 1): Gpx1<tm1Kola>/Gpx1<tm1Kola> PMID:11579147
- Tlr2 (toll-like receptor 2): Tlr2<tm1Kir>/Tlr2<tm1Kir> PMID:19401158
- Tlr4 (toll-like receptor 4): Tlr4<lps-del>/Tlr4<lps-del> PMID:19401158

Phenotype: brain ischemia
inadequate blood flow to a region of the brain that may lead to cerebral infarction
Identifier: MP:0006080
Synonyms: brain ischaemia; cerebral ischaemia; cerebral ischemia
Parent terms: is a abnormal brain physiology
